GO term: alpha-beta T cell activation involved in immune response
Species: Mus musculus
Database: Gene Ontology annotations
Description: The change in morphology and behavior of an alpha-beta T cell resulting from exposure to a mitogen, cytokine, chemokine, cellular ligand, or an antigen for which it is specific, leading to the initiation or perpetuation of an immune response.
Identifier: GO:0002287
Parent terms: is a T cell activation involved in immune response; is a alpha-beta T cell activation
Child terms with annotated genes: CD8-positive, alpha-beta T cell differentiation involved in immune response (2); T-helper 1 cell differentiation (21); T-helper 2 cell differentiation (7); T-helper 17 cell differentiation (13)
Aspect: biological process
Evidence codes: IMP mutant phenotype

Genes annotated directly (2):
- H2-M3 (histocompatibility 2, M region locus 3): acts upstream of or within, IMP PMID:16476767
- Cdr2 (cerebellar degeneration-related 2): acts upstream of or within, IMP PMID:29093272

Further genes annotated to more specific terms (40):
Relb Eomes Hmgb1 Il18r1 Gadd45g Batf Bcl3 Il6 Myb Il6ra Il12rb2 Il12b Otud5 Mtor Slamf6 Irf4 Tmem98 Nfkbiz Rora Sema4a Stat4 Tgfb1 Cracr2a Il10 Il4
Ly9 Tbx21 Kmt2a Il12rb1 Ifng Rorc Gata3 Lef1 Men1 Spn Entpd7 Il12a Stat3 Jak2 Stat6
